GO term: positive regulation of cellular response to drug
Species: Mus musculus
Database: Gene Ontology annotations
Description: Any process that activates or increases the frequency, rate or extent of cellular response to drug.
Identifier: GO:2001040
Parent terms: is a positive regulation of cellular process; is a positive regulation of response to drug; is a regulation of cellular response to drug
Regulates: positively regulates cellular response to xenobiotic stimulus
Aspect: biological process
Evidence codes: IEA electronic annotation

Genes annotated directly (1):
- Sufu (SUFU negative regulator of hedgehog signaling): involved in, IEA
